protein-disulfide reductase [NAD(P)H] activity
Dictyostelium discoideum, Gene Ontology annotations

Catalysis of the reaction: protein-dithiol + NAD(P)+ = protein-disulfide + NAD(P)H + H+.

Identifier: GO:0047134
Synonyms: protein disulfide reductase (NAD(P)H) activity; protein-disulfide reductase (NAD(P)) activity
Parent terms: is a protein-disulfide reductase activity; is a oxidoreductase activity, acting on a sulfur group of donors, NAD(P) as acceptor
Child terms with annotated genes: thioredoxin-disulfide reductase (NADPH) activity (1)
Aspect: molecular function
Evidence codes: IBA biological aspect of ancestor; IEA electronic annotation

Genes annotated directly (1):
- DDB_G0272418 (thioredoxin fold domain-containing protein): enables, IEA; IBA

Further genes annotated to more specific terms (1):
- trrA (thioredoxin reductase)
